ZNF428 (zinc finger protein 428)
Homo sapiens, ChEA3 tissue library, hematopoietic

Content: genes co-expressed with the factor in samples of this tissue

Co-expressed genes (300):
MAZ, NELFB, FBXL19, CCDC106, ZNF768, RALY, SENP3, DLG3, SF3A2, MTA1, GS1-542M4.3, SDF4, RBM42, HNRNPL, TLE5, SCAF1, U2AF2, DDX54, MZT2B, TELO2, PKN1, PSMD3, CSNK1G2, ZNF598, PPP6R1,
DCAF15, AKT1, UBE2M, KLF16, MTA2, UBE2S, TRAF7, CEP131, ANAPC2, H2AX, RPL13, LRFN4, HNRNPUL2, PTBP1, NOP53, PCYT2, ERF, TSC22D4, TMEM259, DAZAP1, TMEM102, ATXN2L, KHSRP, ABHD17A, DYNLL2,
ZBTB12, HNRNPM, TRIM28, EVA1B, ZNF777, PRPF19, EEF2, EWSR1, LYL1, ARHGDIA, SSBP4, MGAT4B, INTS1, KDM5C, PRRC2A, NACC1, SNRNP70, ZNF219, EIF4H, ATAD3A, HNRNPUL1, PRR12, SART1, PFKL, LAMP1,
NCAPD3, ZDHHC8, CTU1, SCRIB, SEC61A1, CALM3, AP1B1, ZNF787, EIF5A, CHPF2, NEURL4, YKT6, INO80B-WBP1, CAPN15, SBF1, RAB35, INPPL1, SLC4A2, DPP7, TMUB1, BTBD2, UBALD1, UBTF, RP11-158C21.3, ARHGEF2,
HMG20B, FZR1, PCSK4, RPL28, APH1A, HNRNPA0, RPS2, YBX1, CENPB, RPL22, TP53I13, LMNB2, GANAB, SPINDOC, RP4-583P15.15, NDOR1, RP11-958N24.1, PIEZO1, SCYL1, RAC3, HDGF, TSR3, RP11-1006G14.3, RPL37A, ACTN4,
ZNF865, GRAMD4, HNRNPUL2-BSCL2, SMARCD1, LIMD2, CTB-50L17.10, INO80E, CIC, SNAPC2, TAF15, GNA15, H1-10, DVL1, BAG6, IDH2, TMEM129, AP1S1, TRIR, ESRRA, CFL1, CORO1B, ILF3, USF2, GRK2, NFKBIL1,
GADD45GIP1, LMF2, RPS2P5, RPS24, TMEM250, FPGS, MAF1, ATXN7L3, SH3BP5L, DLST, CCDC85B, DGCR2, CLCN7, ARF5, GNB2, ZNF316, UPF1, SLC52A2, CNOT3, SUN2, ELK1, EGFL7, SLC2A4RG, USP5, PRR7,
ATP2A3, HRAS, LMNB1, MTCH1, HMGA1, AP3D1, PPAN-P2RY11, ABHD16B, PHRF1, MAP7D1, CBARP, CTC-281F24.5, REXO1, LSM14B, HNRNPK, GNB1, TPT1, MRPL23, LRRC45, MARCKSL1, PPP1R14B, NOP9, NSMF, CLUH, PNPLA2,
PDAP1, CCAR2, USP20, GJD3, FBRSL1, RAVER1, AKR1C6P, WDR5, HSF1, SRF, TMEM160, MRPL12, MIB2, EMD, STX6, LZTS2, SLC38A10, RP11-343C2.11, ARHGAP4, KHDRBS1, RAB5C, RAB40C, FBXW5, PKD1P1, SMARCB1,
MTSS2, REPIN1, SRRT, RPS8, CHTF8, PGAP6, PPP1R9B, PPDPF, SURF4, CYBA, ZNF512B, DNM2, GRIN3B, YWHAG, HDAC10, SREBF2, DGKZ, AKT1S1, SREBF1, TNRC18, RPL37, GSK3A, RP11-1212A22.1, SF1, MVD,
SORBS3, RPL6, ECI1, CLASRP, FURIN, CAPN1, LASP1, USP19, TBC1D9B, RPL26, CHD3, PPP1R12C, CD81, NRROS, AGPAT2, FUS, PFDN6, PDIA3, CARM1, CASKIN1, ACAP3, TAF10, RCC2, PFN1, CLPTM1,
FAM78A, SMARCD2, GTPBP6, BOP1, DYNC2I2, GATAD2A, CTXN1, MBOAT7, LRCH4, CLSTN1, RPL23AP42, NUCB1, PBX2, PACSIN2, ARHGEF18, IRAK1, LRP5, CCDC188, FUT7, NFE2L1, PWWP2B, STUB1, PCNX3, TAOK2, RPL11
